Set: aerial root
Species: Homo sapiens
Database: Harmonizome dataset TISSUES Text-mining Tissue Protein Expression Evidence Scores
Description: An aerial root is a plant's root that is produced above the ground. (BRENDA Tissue and Enzyme Source Ontology, BTO_0001659)
Set type: tissue
Association: protein-tissue associations from automated text-mining of biomedical literature
Measurement: association by text-mining

Genes (17):
- AXIN2 (axin 2)
- ASPM (assembly factor for spindle microtubules)
- FBLN2 (fibulin 2)
- LPP (LIM domain containing preferred translocation partner in lipoma)
- EFS (embryonal Fyn-associated substrate)
- PCK2 (phosphoenolpyruvate carboxykinase 2, mitochondrial)
- PCK1 (phosphoenolpyruvate carboxykinase 1)
- GSS (glutathione synthetase)
- NQO1 (NAD(P)H quinone dehydrogenase 1)
- MMD (monocyte to macrophage differentiation associated)
- RNASE3 (ribonuclease A family member 3)
- TYR (tyrosinase)
- SOD2 (superoxide dismutase 2)
- BCHE (butyrylcholinesterase)
- IFNA1 (interferon alpha 1)
- GOT1 (glutamic-oxaloacetic transaminase 1)
- MGAM (maltase-glucoamylase)
